regulation of autophagosome size
Bos taurus, Gene Ontology annotations

Any process that modulates the size of the autophagosome.

Identifier: GO:0016243
Synonyms: regulation of autophagic vacuole size
Parent terms: is a regulation of cellular component size; is a autophagosome organization
Aspect: biological process
Evidence codes: IEA electronic annotation

Genes annotated directly (2):
- CLN3 (CLN3 lysosomal/endosomal transmembrane protein, battenin): involved in, IEA
- DNAJC16 (DnaJ heat shock protein family (Hsp40) member C16): involved in, IEA
